Organism: Caenorhabditis elegans
Source: Alliance of Genome Resources curated wild-type expression

Genes expressed here (1):
- lin-12 (lin-12/Notch intracellular domain): (Nematoda Life Stage, in situ reporter) PMID:24512688

Structure: SM lineage cell hermaphrodite
An SM lineage cell in a hermaphrodite animal.
Identifier: WBbt:0008603
Parent terms: is a SM lineage cell
